Organism: Drosophila melanogaster
Source: Gene Ontology annotations
Aspect: biological process
Evidence codes: IBA biological aspect of ancestor; ISS sequence or structural similarity

Genes annotated directly (4):
- CG33090 (uncharacterized protein): involved in, ISS
- CG5731 (uncharacterized protein): involved in, IBA
- CG7997 (uncharacterized protein): involved in, IBA
- Fuca (alpha-L-fucosidase): involved in, IBA

GO term: glycoside catabolic process
The chemical reactions and pathways resulting in the breakdown of glycosides, compounds in which a glycosyl group is substituted into a hydroxyl, thiol or selenol group in another compound.
Identifier: GO:0016139
Synonyms: glycoside breakdown; glycoside catabolism; glycoside degradation; O-glycoside breakdown; O-glycoside catabolic process; O-glycoside catabolism
Parent terms: is a glycoside metabolic process; is a glycosyl compound catabolic process
